GO term: xenobiotic transmembrane transport
Species: Homo sapiens
Database: Gene Ontology annotations
Description: The process in which a xenobiotic, a compound foreign to the organism exposed to it, is transported across a membrane. It may be synthesized by another organism (like ampicilin) or it can be a synthetic chemical.
Identifier: GO:0006855
Synonyms: drug membrane transport
Parent terms: is a xenobiotic transport; is a transmembrane transport
Aspect: biological process
Evidence codes: IDA direct assay; IEA electronic annotation; IMP mutant phenotype; ISS sequence or structural similarity; TAS traceable author statement

Genes annotated directly (12):
- ABCC3 (ATP binding cassette subfamily C member 3): involved in, IMP PMID:11581266; IMP PMID:18245269
- SLC19A1 (solute carrier family 19 member 1): involved in, ISS (has target start location cerebrospinal fluid; has target end location choroid plexus epithelial cell); IEA
- ATP8B1 (ATPase phospholipid transporting 8B1): involved in, IDA PMID:20510206
- SYT1 (synaptotagmin 1): involved in, IEA
- SLC47A1 (solute carrier family 47 member 1): involved in, IEA
- ABCA3 (ATP binding cassette subfamily A member 3): involved in, IMP PMID:26903515
- ABCB11 (ATP binding cassette subfamily B member 11): involved in, IMP PMID:15901796; IMP PMID:18245269; ISS
- ABCC2 (ATP binding cassette subfamily C member 2): involved in, IMP PMID:18245269
- ATRAID (all-trans retinoic acid induced differentiation factor): involved in, IDA (occurs in lysosomal membrane) PMID:29745899; IEA
- SLC37A3 (solute carrier family 37 member 3): involved in, IDA (occurs in lysosomal membrane) PMID:29745899; IEA
- CDC50A (cell division cycle 50 P4-ATPase accessory subunit A): involved in, IDA PMID:20510206
- ABCA8 (ATP binding cassette subfamily A member 8): involved in, IDA PMID:12379217

Genes annotated directly: involved in, TAS (6):
- SLC29A2 (solute carrier family 29 member 2)
- SLC29A1 (solute carrier family 29 member 1 (Augustine blood group))
- SLC28A3 (solute carrier family 28 member 3)
- SLC28A2 (solute carrier family 28 member 2)
- ABCC5 (ATP binding cassette subfamily C member 5)
- ABCC4 (ATP binding cassette subfamily C member 4 (PEL blood group))
